# chondroblast

Organism: Danio rerio
Source: Alliance of Genome Resources curated wild-type expression
Aspect: zebrafish anatomy

Skeletogenic cell that is typically non-terminally differentiated, secretes an avascular, GAG rich matrix; is not buried in cartilage tissue matrix, retains the ability to divide, located adjacent to cartilage tissue (including within the perichondrium).

Genes expressed here (6):
- col2a1a (collagen, type II, alpha 1a): (Larval:Protruding-mouth, RNA in situ) PMID:38255806
- hoxa10b (homeobox A10b): (Pharyngula:High-pec, RNA in situ) PMID:18638469; (Hatching:Pec-fin, RNA in situ) PMID:18638469; 3 more
- hoxa11b (homeobox A11b): (Pharyngula:High-pec, RNA in situ) PMID:18638469; (Hatching:Pec-fin, RNA in situ) PMID:18638469; 3 more
- hoxa13b (homeobox A13b): (Pharyngula:Prim-15, RNA in situ) PMID:18638469; (Pharyngula:High-pec, RNA in situ) PMID:18638469; 4 more
- hoxa9b (homeobox A9b): (Hatching:Pec-fin, RNA in situ) PMID:18638469; (Hatching:Long-pec, RNA in situ) PMID:18638469; 4 more
- sox9a (SRY-box transcription factor 9a): (Pharyngula:Prim-5, RNA in situ) PMID:27060628; (Larval:Protruding-mouth, RNA in situ) PMID:38255806

Identifier: ZFA:0009027
Synonyms: chondroblasts
Parent terms: is a anatomical entity; is a cell; part of cartilage element
